Coffin-Siris syndrome 9
Caenorhabditis elegans, Alliance of Genome Resources disease annotations

An Coffin-Siris syndrome characterized by mild intellectual disability, dysmorphic facial features, hypertrichosis, microcephaly, growth deficiency, and hypoplastic fifth toenails that has material basis in an autosomal dominant mutation of the SOX11 gene on chromosome 2p25.2.

Identifier: DOID:0070057
Synonyms: autosomal dominant mental retardation 27; autosomal dominant non-syndromic intellectual disability 27; CSS9; IDDMOH; intellectual developmental disorder with microcephaly and with or without ocular malformations or hypogonadotropic hypogonadism; INTELLECTUAL DISABILITY, AUTOSOMAL DOMINANT 27
Parent terms: is a autosomal dominant intellectual developmental disorder; is a Coffin-Siris syndrome
Evidence codes: IEA electronic annotation

Associated genes (1):
- sem-2 (Transcription factor sem-2): implicated via orthology, IEA based on SOX11 (Hsa)
